Gene list: Mouse 346 L6b CTX
Species: Mus musculus
Database: Enrichr library Allen Brain Atlas 10x scRNA 2021
Set type: marker genes of a cell type
Resource: https://portal.brain-map.org/

Up-regulated or higher (55):
- Lhfpl3 (lipoma HMGIC fusion partner-like 3)
- Iqgap1 (IQ motif containing GTPase activating protein 1)
- Nhsl2 (NHS like 2)
- Acvr2a (activin receptor IIA)
- Cd164 (CD164 antigen)
- Dlg5 (discs large MAGUK scaffold protein 5)
- Galnt10 (polypeptide N-acetylgalactosaminyltransferase 10)
- Oprm1 (opioid receptor, mu 1)
- Fgfr1 (fibroblast growth factor receptor 1)
- Acat2 (acetyl-Coenzyme A acetyltransferase 2)
- Acox1 (acyl-Coenzyme A oxidase 1, palmitoyl)
- Mitf (melanogenesis associated transcription factor)
- Fam163b (family with sequence similarity 163, member B)
- Tmem243 (transmembrane protein 243, mitochondrial)
- Adk (adenosine kinase)
- Fbxl7 (F-box and leucine-rich repeat protein 7)
- Hipk2 (homeodomain interacting protein kinase 2)
- Amotl1 (angiomotin-like 1)
- Nampt (nicotinamide phosphoribosyltransferase)
- N4bp2l1 (NEDD4 binding protein 2-like 1)
- Map3k10 (mitogen-activated protein kinase kinase kinase 10)
- 1500009L16Rik (RIKEN cDNA 1500009L16 gene)
- Rnf130 (ring finger protein 130)
- Dip2a (disco interacting protein 2 homolog A)
- B3glct (beta-3-glucosyltransferase)
- Pla2g4e (phospholipase A2, group IVE)
- Polr3k (polymerase (RNA) III (DNA directed) polypeptide K)
- Zfyve28 (zinc finger, FYVE domain containing 28)
- Cyb5a (cytochrome b5 type A (microsomal))
- Glra2 (glycine receptor, alpha 2 subunit)
- Smim45 (small integral membrane protein 45)
- Pde1b (phosphodiesterase 1B, Ca2+-calmodulin dependent)
- Kcnn3 (potassium intermediate/small conductance calcium-activated channel, subfamily N, member 3)
- Ndn (necdin, MAGE family member)
- Chga (chromogranin A)
- Dhcr24 (24-dehydrocholesterol reductase)
- Tmod1 (tropomodulin 1)
- Stt3b (STT3, subunit of the oligosaccharyltransferase complex, homolog B (S. cerevisiae))
- Gfra4 (glial cell line derived neurotrophic factor family receptor alpha 4)
- Dlg3 (discs large MAGUK scaffold protein 3)
- Rgs20 (regulator of G-protein signaling 20)
- Ctxn2 (cortexin 2)
- Ivns1abp (influenza virus NS1A binding protein)
- C1qtnf4 (C1q and tumor necrosis factor related protein 4)
- Csgalnact1 (chondroitin sulfate N-acetylgalactosaminyltransferase 1)
- Rcn2 (reticulocalbin 2)
- Ift57 (intraflagellar transport 57)
- Mpi (mannose phosphate isomerase)
- Tmem158 (transmembrane protein 158)
- Paip2b (poly(A) binding protein interacting protein 2B)
- Osbpl10 (oxysterol binding protein-like 10)
- Hnrnpll (heterogeneous nuclear ribonucleoprotein L-like)
- Osbp2 (oxysterol binding protein 2)
- Focad (focadhesin)
- Rab3gap2 (RAB3 GTPase activating protein subunit 2)

Down-regulated or lower (17):
Rasgrf1, Nrn1, Plxna4, Sntg1, Camk2n1, Kcnq5, Epha6, Rapgef4, Tspan5, Tenm4, Clstn2, Dab1, Tcf4, Ca10, Edil3, Csrnp3, Gabrg3
